MP_ABNORMAL_LONG_TERM_SPATIAL_REFERENCE_MEMORY
Mus musculus, MSigDB 2026.2.Mm, Mammalian Phenotype Ontology

anomaly in long-term memory for spatial location information that is consolidated over hours and days after training or an encounter at that location

Exact source: MP:0008432

Members (47):
- Shank1 (SH3 and multiple ankyrin repeat domains 1)
- Sipa1l2 (signal-induced proliferation-associated 1 like 2)
- Gria1 (glutamate receptor, ionotropic, AMPA1 (alpha 1))
- Tafa5 (TAFA chemokine like family member 5)
- Dgkb (diacylglycerol kinase, beta)
- Tlr3 (toll-like receptor 3)
- Adcy3 (adenylate cyclase 3)
- Nfix (nuclear factor I/X)
- Begain (brain-enriched guanylate kinase-associated)
- Arid1b (AT-rich interaction domain 1B)
- Gnb1 (guanine nucleotide binding protein (G protein), beta 1)
- Idua (iduronidase, alpha-L)
- Acss2 (acyl-CoA synthetase short-chain family member 2)
- Tmem35a (transmembrane protein 35A)
- Timm8a1 (translocase of inner mitochondrial membrane 8A1)
- Adcy2 (adenylate cyclase 2)
- Ntan1 (N-terminal Asn amidase)
- Tnf (tumor necrosis factor)
- Srr (serine racemase)
- Nexmif (neurite extension and migration factor)
- Jade2 (jade family PHD finger 2)
- Capza2 (capping actin protein of muscle Z-line subunit alpha 2)
- Dcaf11 (DDB1 and CUL4 associated factor 11)
- Mtnr1b (melatonin receptor 1B)
- Sf3b2 (splicing factor 3b, subunit 2)
- Ccl3 (C-C motif chemokine ligand 3)
- Discn (DNA damage-induced stem cell specific noncoding RNA)
- Asic1 (acid-sensing ion channel 1)
- Pdzd8 (PDZ domain containing 8)
- Scn1a (sodium channel, voltage-gated, type I, alpha)
- Ddhd2 (DDHD domain containing 2)
- Avpr1a (arginine vasopressin receptor 1A)
- Grn (granulin)
- Rasgrf1 (RAS protein-specific guanine nucleotide-releasing factor 1)
- Trim47 (tripartite motif-containing 47)
- Dyrk1a (dual-specificity tyrosine phosphorylation regulated kinase 1a)
- Ccr5 (C-C motif chemokine receptor 5)
- Gabbr2 (gamma-aminobutyric acid type B receptor subunit 2)
- Tcf4 (transcription factor 4)
- Hgsnat (heparan-alpha-glucosaminide N-acetyltransferase)
- Cacna1b (calcium channel, voltage-dependent, N type, alpha 1B subunit)
- Pak3 (p21 (RAC1) activated kinase 3)
- Crbn (cereblon)
- Kptn (kaptin)
- Caskin1 (CASK interacting protein 1)
- Vrk3 (vaccinia related kinase 3)
- Homer1 (homer scaffolding protein 1)
